Transcription factor: ZNF76 (zinc finger protein 76)
Species: Homo sapiens
Database: ChEA3 tissue library, cervix
Content: genes co-expressed with the factor in samples of this tissue

Co-expressed genes (300):
FAM193B, TPCN1, SLC3A2, ZMYM3, MOGS, CLSTN3, NUP210, VAMP1, PAQR6, SLC29A2, DELE1, TROAP, NPRL2, CLK2, HMGXB3, MLLT6, NAXD, CDK18, ZNF692, PRDM15, SCAP, RXRB, FHIP1B, FKBP10, ADAM15,
ANKRD23, NR1H3, HCN3, LARS2, TMEM94, RAD54L, KIF18B, SMG5, CNNM3, ATP13A1, ABCA2, LPCAT3, CNTROB, RASSF1, CDCA3, ACADVL, FAM229A, MOV10, PSEN2, SKIC2, NPHP4, LENG8, IP6K2, GUCY2EP, LEMD2,
TMEM63A, ADCY6, DRC4, NISCH, AGER, SYNGAP1, DPAGT1, STIMATE-MUSTN1, LPCAT1, ASIC3, SLC29A1, KLC4, DGKD, PPOX, MATCAP1, CENPT, TAFAZZIN, ADCY3, SLC39A7, CDK10, HOXB5, SUGP2, SCARB1, DENND4B, DNM2,
TSSK3, RETSAT, CUL7, UNC5CL, YJEFN3, ATXN7L2, NLGN2, FBXO41, ENO3, MZF1, PIGO, FHIP2B, PPT2, DHRS11, MAST2, ATP6AP1, CDH24, DLG4, SRRM2, SETD5, MSTO2P, ECEL1, DCST2, DNHD1, PPIP5K1,
ZNF276, PGAP2, CLDN15, DCAF8, RGL3, PLOD3, ASIC1, PRRT1, AMER1, SYMPK, CPT1B, KIAA0319L, MTMR9LP, ACIN1, ARFGAP1, TMEM214, SEC31B, GSE1, SREBF1, GCN1, USP20, L1CAM, INTS3, MDC1, CDK5RAP3,
GBA1LP, NAGLU, NAT9, LAMB2, ATP2A1, HSF4, PRPF40B, RP11-430K21.2, WHRN, APBB3, LDLRAD2, MSTO1, ABCB8, WASH2P, ATG9A, PLXND1, TRIM3, PIEZO1, FHOD1, TSEN54, SNRNP200, KIFC1, STRADA, COASY, TMEM198B,
GPR108, LPCAT4, UBE2O, TMEM63B, QRICH1, GCDH, HOXD9, TJAP1, MED24, MAN2A2, ULK3, STK36, DCAF1, RBP5, FGFR4, TTLL3, CRELD1, MYO18A, ADAMTS13, GCGR, SGSM3, LGALS3BP, CRYBB3, XXYLT1, HYAL1,
PIGS, RCCD1, CLTCL1, INO80E, APEH, STARD8, SNORC, WDR6, G6PC3, WDR59, RAB17, KIF22, SPOUT1, C1QTNF6, RP4-816N1.8, RAP1GAP, WASH3P, BSG, AOC2, B9D1, KAT2A, ATRIP, VPS4A, P4HB, GSTT2B,
RBM33, RSAD1, MSH5-SAPCD1, PARP3, SLC5A6, NCAPD3, IQGAP3, PLOD1, HOXC4, USP19, CARMIL3, SHMT2, TTC31, CAMKK1, SUGP1, ILF3, CA11, TOP3B, DNASE2, INPPL1, ACP2, PRMT7, CLPTM1L, SDHA, AC013268.3,
RPUSD3, SLC35B2, PABPC1L, POFUT2, POC1A, PAN2, NSUN5P1, ACAD9, USP21, TRIM65, ANO8, ERCC3, DGAT1, SLC6A9, AKAP17A, CAD, ESPNP, EPOR, C15orf62, KLHDC4, ATG4B, ATP1A1, HOXC6, KIF2C, CARS2,
IFT140, GTF2H4, GALT, PIF1, UCN, SLC4A9, RP5-875O13.7, SLC26A6, RP11-261C10.7, ALG3, GANAB, HDAC7, NFRKB, ANKRD39, CC2D1A, CTSZ, P3H1, CTSA, PILRB, CUL9, DDX39B, SLC7A6, NADSYN1, POLL, ENGASE,
MAP4, ATAT1, CELSR2, RP5-966M1.6, VARS1, IGSF8, PODXL, ZFYVE27, SGSH, FBXO44, POLG, CTD-2583A14.11, AOC3, PCYOX1L, HOXC11, SLC25A28, KMT5C, AGAP3, NOD1, PPIL2, BMP1, CMTR1, WASH6P, GBA2, CBS
